Gene list: HP_CHOREA
Species: Homo sapiens
Database: MSigDB 2026.2.Hs, Human Phenotype Ontology
Description: Chorea. Chorea (Greek for 'dance') refers to widespread arrhythmic involuntary movements of a forcible, jerky and restless fashion. It is a random-appearing sequence of one or more discrete involuntary movements or movement fragments. Movements appear random because of variability in timing, duration or location. Each movement may have a distinct start and end. However, movements may be strung together and thus may appear to flow randomly from one muscle group to another. Chorea can involve the trunk, neck, face, tongue, and extremities. [https://orcid.org/0000-0002-0736-9199, PMID:20589866]
Exact source: HP:0002072

Members (277):
AARS1 ABAT ABHD16A ACAT2 ACP5 ADA2 ADAR ADCY5 AFG3L2 ALS2 AP1S2 AP2M1 APTX ARSA ARX ATG7 ATM ATN1 ATP13A2 ATP1A2 ATP1A3 ATP5MK ATP7A ATP7B ATXN1
ATXN2 ATXN7 BANK1 BLK BORCS8 C4A C4B CACNA1A CACNA1B CACNA1E CACNA2D1 CACNA2D2 CARS2 CASK CDKL5 CERS1 CHKA CHMP1A CIC CLCN4 CLPB CMPK2 COX20 CP CR2
CTDP1 CTLA4 DCAF17 DDC DHX30 DLAT DMXL2 DNASE1 DPYSL5 DYSF EIF2AK2 ELP2 ERCC2 ERCC6 ERLIN1 ETS1 FBXL4 FBXO28 FCGR2B FCGR3B FLVCR1 FOXG1 FRRS1L FTL FUS
FXN GABRA2 GABRG2 GAMT GCDH GCH1 GJC2 GLYCTK GM2A GNAO1 GNAS GNE GPR88 GRIA2 GRIA4 GRIK2 GRIN1 GRIN2B GRM7 GTF3C3 GTPBP2 GUF1 HCFC1 HLA-DRB1 HPRT1
HSD17B10 HSPD1 HTT IARS2 IGHG1 IL10 INPP4A IRAK1 IREB2 IRF2BPL IRF5 ITGAM ITPR1 JAM2 JAZF1 JPH3 KCNA1 KCNJ10 KCNMA1 KCNN2 KCNQ2 KCNQ3 KIAA0319L KIF1C KIF5A
LGI1 LONP1 LRPPRC MECP2 MECR MED23 MICOS13 MICU1 MMUT MRE11 MRM2 MRPS34 MT-ATP6 MT-ND1 MT-ND2 MT-ND3 MT-ND4 MT-ND5 MT-ND6 MT-TK MT-TL1 MT-TL2 MT-TV MT-TW MYORG
NAA60 NADK2 NAXD NDUFA1 NDUFA13 NDUFA9 NDUFAF5 NEUROD2 NGLY1 NIT1 NKX2-1 NPTX1 NUP54 NUP62 OPA3 PANK2 PDCD1 PDE10A PDE2A PDGFB PDGFRB PDHA1 PIGN PIGP PIGQ
PIK3R5 PITX3 PLA2G6 PLP1 PNKD PNKP PNPT1 POLG POU3F3 PPFIA3 PRNP PRRT2 PSAP PSMC1 PTPN22 PTS PXK QDPR RHOBTB2 RNF216 RNU2-2 RNU4-2 RRP12 SCN1A SCN1B
SCN2A SCN8A SEPSECS SETX SH2B1 SHQ1 SIGMAR1 SIK1 SLC13A5 SLC16A2 SLC19A3 SLC1A3 SLC20A2 SLC25A22 SLC25A42 SLC2A1 SLC2A3 SLC30A9 SLC32A1 SLC4A10 SLC6A3 SLC6A8 SORD SPG11 SPOP
SPP1 SPR SPTBN4 SPTLC1 SPTLC2 ST3GAL5 STAT4 STUB1 STXBP1 SUCLG1 SUOX SYNE1 SYT1 TAF1 TARDBP TBP TIMM50 TLR7 TMEM106B TMEM151A TNFAIP3 TNFSF4 TNIP1 TNR TOE1
TRAPPC11 TREM2 TREX1 TRIM8 TRMT2B TRPM3 TSEN15 TSEN2 TSEN34 TSEN54 TTI1 TUBB4A TYROBP UBE2L3 UBQLN2 UBR5 UBTF UGDH VAMP2 VPS13A VPS4A WARS2 WSB2 XK XPA
XPR1 ZNF142
